# positive regulation of isotype switching to IgA isotypes (GO:0048298)

Organism: Homo sapiens
Source: miEAA, GO Annotations indirect mature

microRNAs (27):
hsa-miR-146a-5p, hsa-miR-633, hsa-miR-21-5p, hsa-miR-211-5p, hsa-miR-663a, hsa-miR-744-5p, hsa-miR-19b-3p, hsa-miR-375-3p, hsa-miR-24-3p, hsa-miR-106a-5p, hsa-miR-17-5p, hsa-miR-93-5p, hsa-miR-145-5p, hsa-miR-29b-1-5p, hsa-miR-192-5p, hsa-miR-590-5p, hsa-miR-144-3p, hsa-miR-675-5p, hsa-miR-422a, hsa-miR-185-5p, hsa-miR-15b-5p, hsa-miR-29b-3p, hsa-miR-324-3p, hsa-miR-574-3p, hsa-miR-383-5p,
hsa-miR-122-5p, hsa-miR-130a-3p
